Organism: Sus scrofa
Source: Gene Ontology annotations
Aspect: biological process
Evidence codes: IEA electronic annotation

Genes annotated directly (1):
- STK33 (serine/threonine kinase 33): involved in, IEA

Further genes annotated to more specific terms (5):
- CEP63 (centrosomal protein 63)
- TRIM44 (tripartite motif containing 44)
- PPIA (peptidylprolyl isomerase A)
- PLAA (phospholipase A2 activating protein)
- GPS2 (G protein pathway suppressor 2)

GO term: negative regulation of protein polyubiquitination
Any process that stops, prevents or reduces the frequency, rate or extent of protein polyubiquitination.
Identifier: GO:1902915
Synonyms: down regulation of protein polyubiquitination; down regulation of protein polyubiquitinylation; down regulation of protein polyubiquitylation; down-regulation of protein polyubiquitination; down-regulation of protein polyubiquitinylation; down-regulation of protein polyubiquitylation
Parent terms: is a negative regulation of protein ubiquitination; is a regulation of protein polyubiquitination
Regulates: negatively regulates protein polyubiquitination
Child terms with annotated genes: negative regulation of protein K48-linked ubiquitination (2); negative regulation of protein K63-linked ubiquitination (3)
